# interleukin-27-mediated signaling pathway

Organism: Homo sapiens
Source: Harmonizome dataset GO Biological Process Annotations 2025
Set type: biological process
Association: gene-biological process associations from curated gene annotations
Measurement: association by literature curation

A series of molecular signals initiated by the binding of interleukin-27 to a receptor on the surface of a cell, and ending with regulation of a downstream cellular process, e.g. transcription. (Gene Ontology, GO_0070106)

Genes (7):
IL6ST, MX1, OAS1, OAS2, OAS3, OASL, STAT1

Link: http://amigo.geneontology.org/amigo/term/GO:0070106
